Gene list: BL2753 (LCOR)
Species: Homo sapiens
Database: Harmonizome dataset NURSA Protein Complexes
Set type: protein complex
Association: protein-protein complex associations by identification of protein in complex recovered using IP-MS
Measurement: protein complex by immuno-precipitation followed by mass spectrometry

Genes (307):
ACTBL2 ACTG2 ACTL6A AEBP1 AGBL3 AHCTF1 AHNAK ANKRD11 ANKRD50 ANLN ANXA2 API5 APLP2 ARF4 ARMC7 BAZ1B BLM C4B CAND1 CBX8 CCAR2 CCT2 CCT3 CCT4 CCT5
CCT7 CCT8 CEP131 CFL2 CHD7 CHST15 CKAP5 CLASP1 CLASP2 CLTCL1 CNOT1 COIL COPZ1 CPSF1 CPSF2 CPSF6 CRB2 CSDE1 CYP24A1 DAB2 DCD DDX17 DDX19A DDX21 DDX39A
DDX3Y DDX41 DDX42 DDX46 DDX5 DDX52 DEK DES DHX15 DHX8 DKC1 DNM2 DSP ECT2 EDC3 EEF1A1 EEF1A2 EEF1D EEF1G EFTUD2 EIF2S1 EIF3B EIF3K EIF4A1 EIF4A2
EIF4A3 EIF4H ELOA ELOB ELOC ENO1 EXOSC10 FHL3 FLNA FLNB FN1 GAPDH GAR1 GATAD2B GCN1 GPI GPSM1 GTF2I GTF3C1 GTF3C2 GTF3C3 GTF3C4 GTF3C5 H2AC7 H2BC10
HCFC1 HDAC1 HDLBP HECTD1 HECTD4 HINT1 HK2 HLTF HNRNPA1 HNRNPH1 HNRNPK HNRNPL HNRNPM HNRNPU HSP90AA1 HSP90AB1 HSP90B1 HSPA1B HSPA1L HSPA2 HSPA5 HSPA6 HSPA8 HSPB1 HSPD1
IARS1 IPO7 IQGAP1 IQSEC2 KHSRP KIF11 KIF14 KIF22 KIF23 KIFC1 LCOR LEMD3 LMNA MATR3 MDC1 MED21 MKI67 MORC3 MRE11 MSH2 MTREX MYBBP1A MYL6 NAT10 NCOR2
NDRG1 NEXN NFRKB NGDN NHP2 NMNAT1 NOL9 NOLC1 NONO NOP10 NOP56 NOP58 NUMA1 NUP107 NUP133 NUP58 PARP1 PATL1 PBRM1 PCBP1 PCBP2 PCBP3 PCF11 PCMTD1 PDE10A
PEX26 PFKP PHF8 PHKB PKM PLEKHG4 POLDIP3 POLR1A POLR1B POLR1C POLR1E POLR1G POLR2H POU2F3 PRDX1 PRKDC PRPF19 PRPF6 PRRC2C PSMA5 PSME3 PTBP1 PUF60 QRICH1 RAB7A
RACGAP1 RAD21 RAD50 RANGAP1 RAVER1 RBBP5 RBBP7 RBM10 RBM25 RBM28 RCOR1 RFC1 RFC2 RFC3 RFC4 RIF1 RPL11 RPL13 RPRD2 RPS14 RPS3 RPS8 RUVBL2 SAMD1 SART1
SCAF11 SCRIB SEC16A SEPTIN10 SEPTIN2 SEPTIN8 SEPTIN9 SF3B2 SFPQ SHMT1 SHMT2 SLAIN2 SLFN11 SMARCA4 SMARCA5 SMARCC2 SMC1A SMC3 SMC4 SND1 SNRNP200 SNRNP48 SNU13 SPTAN1 SQSTM1
SSRP1 STK25 SUB1 SUGT1 SYMPK SYNCRIP TAF4 TAGLN3 TARDBP TBL1XR1 TBL3 TCOF1 TFAP4 TKT TMPO TNK2 TNPO2 TOE1 TOP1 TOP2A TOP2B TOPBP1 TOX2 TOX4 TPI1
TPR TRIP13 TUBA1C TUBA3E TUBB TUBB2A TUBB4B TUBB6 TUBB7P TXN U2AF1 U2AF2 U2SURP UBA1 UBA52 USO1 UTP18 VARS1 VCP VIM VIRMA WAC WDCP WDR3 WDR43
WRNIP1 XPO4 XRCC5 XRCC6 YWHAB YWHAG ZBED3
